Transcription factor: ZNF341 (zinc finger protein 341)
Species: Homo sapiens
Database: ChEA3 tissue library, lymphatic
Content: genes co-expressed with the factor in samples of this tissue

Co-expressed genes (300):
RSU1P2 H3-4 FLRT1 BMS1P12 BRICD5 RP11-522B15.6 ZPR1P1 RP11-160C18.2 LRP8 NHLH1 SRPK3 PRDX1P1 ENHO XKR7 GRID2IP HMGN2P3 CYP2D8P CTD-2331H12.8 RP13-638C3.6 LLNLF-176F2.1 RP11-234A1.1 LMOD2 POLR3DP1 RP11-529F4.1 RP11-656G20.1
RPS3AP34 LDHAL6FP ACRV1 MTCO3P43 SEZ6 ZNF536 PCNPP5 LRTM2 POU5F1P4 AC000095.9 DUX4L32 ELAVL3 BARHL1 CCDC187 TMEM253 RP11-697H10.1 ASIC4 SHISAL2B DLX4 CHCHD2P6 CDK5R2 AP000361.2 TCERG1L DBF4P1 RP11-666O2.4
SALL3 CHEK2P2 POU4F2 CCER2 H2BP1 RP11-20I20.1 RP6-159A1.2 ZMAT4 ACTL6B KCNQ2 ISL1 FDPSP2 HNRNPH1P3 KRT36 POU1F1 NEUROD4 XPOTP1 SHC1P1 RP11-886H22.1 MTCO1P21 TCP10L3 RP11-552O4.2 RP11-25J3.2 SLC31A1P1 AC104131.1
BCRP7 ATOH1 SINHCAFP2 CBLL2 YWHAZP4 SKA2P1 GAPDHP24 AC092568.1 NACA2 CICP9 MTND5P8 RPL18AP15 KLF2P4 AL356806.3 RAC1P4 GRXCR1 RP1-136J15.5 RP11-447H19.2 OSBPL9P2 HMGB1P46 REXO1L6P SOX1 PSAPL1 RP11-560B16.5 RP11-551G24.3
TUBAP2 CTC-575C13.4 RP3-481A17.1 YPEL5P3 VN1R69P AC136352.2 DYNLL1P1 USH2A RP11-272P10.3 MTND1P35 C2orf69P3 SMIM18 MC2R ATF4P3 FAM166AP2 RP11-311D14.1 CUL4AP1 ZNF859P SAGE2P AC004022.8 LUZP4 CRIPTOP2 C18orf63 AKIRIN1P1 OR4C13
KCNMB3P1 UBE2V1P11 VTI1BP4 AL357140.1 UNCX CLK2P1 RP11-249L21.4 CTC-441N14.4 RP11-321E2.7 PTTG3P SPMAP2 SOD2P1 PSMA6P1 SNRPD2P1 ADAM24P RP11-321E2.9 RP4-792G4.3 YWHAEP5 CEACAMP11 OR4D9 SGO1P1 RP11-713C19.2 AC009948.7 BEST2 THAP12P1
RP11-321E2.8 PTPRQ AK4P6 ADAM11 RP5-837M10.1 CELF3 MTATP6P26 RP11-568G20.2 RP11-65E22.2 FAM90A17 PAICSP4 KCTD9P3 RP1-203P18.1 SCG3 KCNJ18 ELOA3BP SYT8 MSI1 OR7C1 KRT18P20 RBFOX1 RPS3AP39 TFAP2B PKIB AC021106.1
TTLL8 SEZ6L SLITRK1 IRX2 MTND3P22 RAX CHRNA10 FCN2 HNRNPA1P15 BRAFP1 DNAJB3P CRHR2 NANOGP1 AC234582.1 EZH2P1 TPI1P1 CEACAMP10 SSX9P PHB1P5 AC016734.2 RRM2P3 NRXN1 HSPB9 HNRNPCP6 KCND2
RP4-614C10.1 SLC13A1 PANX3 RP11-101E3.5 ZNF479 HEPACAM2 APOBEC2 MYO15A RP11-211A18.2 TEKT2 FSTL4 RPS2P48 DPP10 PCDH8 NOTUM ALLC CYCSP48 PSG1 RP1-4G17.5 RP13-492C18.2 RP11-240E2.2 KCNH6 EIF4BP2 KLHL10 AC104057.1
IGSF5 RP11-404F10.6 HMGB1P11 BCO1 HELLS MTCO1P22 INSM1 TMEM25 PBOV1 USH1G SPATA46 AHCYP4 ESRRG RGS8 SLC47A2 YBX1P1 TEX14BP PSG6 YWHAZP2 RP11-301G23.1 ZIM2 CICP27 RP1-99E18.2 MYT1L MSH4
AC005477.1 RPH3A SPHAR CLEC18C DPY19L2P1 KLHL22 RCOR2 H4C12 SLC9A7P1 ATP2B3 RP11-79L9.2 ALG1L1P FEM1A RP11-475E11.9 SLC8A2 CABP7 SDHAP3 HCN3 PSG9 TCAM1P DPPA4 CNPY1 FAM86C1P CHRNA6 RP1-179P9.3
ODAD1 FAM86C2P PDIA2 RP11-360O19.5 PCDHB18P TAC3 CUX2 CD164L2 SSXP10 SCML2 WDR88 NPM1P35 LRRC10 GRM8 SPATA2P1 KCNB2 MAMSTR CHST9 CFAP61 ATP1B1P1 SERINC4 UNC79 MAEL ASB11 CHKA
